Regulator: SNW1 (SNW domain containing 1)
Species: Homo sapiens
Database: RegNetwork

Targets (29):
ACTN2, ASCC2, CIRSR, DAXX, EP300, HDAC2, HES1, JDP2, LRP2BP, MAGEA1, NCOR2, NOTCH1, NOTCH3, NR0B1, NR0B2, PABPN1, PGR, PPIL1, RARA, RARB, RB1, RBL1, RBL2, RBPJ, RBPJL,
SKI, SMAD2, SMAD3, VDR
